Organism: Mus musculus
Source: miEAA, miRPathDB GO Biological process mature

microRNAs (4):
- mmu-miR-7650-3p
- mmu-miR-1191b-3p
- mmu-miR-1960
- mmu-miR-206-3p

microRNA set: cellular protein modification process
